Organism: Caenorhabditis elegans
Source: Alliance of Genome Resources disease annotations
Evidence codes: IEA electronic annotation

Associated genes (1):
- xpg-1: implicated via orthology, IEA based on ERCC5 (Hsa), Ercc5 (Mmu)

Disease: xeroderma pigmentosum group G
A xeroderma pigmentosum that has material basis in homozygous or compound heterozygous mutation in the ERCC5 gene on chromosome 13q33.
Identifier: DOID:0110849
Synonyms: xeroderma pigmentosum, complementation group G; XP7; XPG; XPGC; XP, group G
Parent terms: is a xeroderma pigmentosum
